# ubiquitin-like ligase-substrate adaptor activity

Organism: Homo sapiens
Source: Gene Ontology annotations
Aspect: molecular function
Evidence codes: IBA biological aspect of ancestor; IDA direct assay; IEA electronic annotation; IMP mutant phenotype; IPI physical interaction; ISS sequence or structural similarity

The binding activity of a molecule that brings together a ubiquitin-like ligase (including ubiquitin ligase and UFM1 ligase) and its substrate. Usually mediated by F-box BTB/POZ domain proteins.

Genes annotated directly (96):
- AMBRA1 (autophagy and beclin 1 regulator 1): enables, IDA (has input ULK1; part of protein K63-linked ubiquitination; positively regulates autophagosome assembly) PMID:23524951; IDA (has input ELOC; part of protein polyubiquitination; positively regulates proteasome-mediated ubiquitin-dependent protein catabolic process; part of Cul4-RING E3 ubiquitin ligase complex) PMID:30166453; IDA (has input CCND3; has input CCND2; has input CCND1; part of protein polyubiquitination; part of Cul4-RING E3 ubiquitin ligase complex) PMID:33854232; IDA (has input CCND3; has input CCND2; has input CCND1; part of protein polyubiquitination; part of Cul4-RING E3 ubiquitin ligase complex) PMID:33854235; 2 more
- ANKRD9 (ankyrin repeat domain 9): enables, IMP PMID:30293565
- APPBP2 (amyloid beta precursor protein binding protein 2): enables, IDA PMID:26138980; IDA (part of ubiquitin-dependent protein catabolic process via the C-end degron rule pathway) PMID:37844242; ISS (part of proteasome-mediated ubiquitin-dependent protein catabolic process; part of negative regulation of beige fat cell differentiation; has input PRDM16; directly positively regulates ubiquitin protein ligase activity); IBA; 1 more
- ARMC5 (armadillo repeat containing 5): enables, IDA (has input POLR2A; part of proteasome-mediated ubiquitin-dependent protein catabolic process) PMID:35687106; IDA (has input SREBF1; part of proteasome-mediated ubiquitin-dependent protein catabolic process; occurs in cytoplasm) PMID:35862218; IDA (has input SREBF2; part of proteasome-mediated ubiquitin-dependent protein catabolic process; occurs in cytoplasm) PMID:35862218; IDA (has input POLR2A; part of proteasome-mediated ubiquitin-dependent protein catabolic process) PMID:38225631; 3 more
- ARRDC1 (arrestin domain containing 1): enables, IMP PMID:27462458; IBA
- ARRDC4 (arrestin domain containing 4): enables, IDA (part of positive regulation of interferon-beta production; part of protein K63-linked ubiquitination; occurs in cytoplasm; has input TRIM65; has input MAVS) PMID:28594402; ISS; IBA; IEA
- ASB11 (ankyrin repeat and SOCS box containing 11): enables, IDA (has input RPN1; part of protein ubiquitination) PMID:24337577; IDA (has input BIK; part of proteasome-mediated ubiquitin-dependent protein catabolic process; part of endoplasmic reticulum unfolded protein response) PMID:31387940; IDA (has input DIRAS2; part of proteasome-mediated ubiquitin-dependent protein catabolic process; part of protein K11-linked ubiquitination) PMID:38574733
- ASB7 (ankyrin repeat and SOCS box containing 7): enables, IDA (has input LZTS1; part of proteasome-mediated ubiquitin-dependent protein catabolic process) PMID:39039081; IDA (has input SUV39H1; part of proteasome-mediated ubiquitin-dependent protein catabolic process; part of regulation of heterochromatin organization; occurs in heterochromatin) PMID:40440427; IBA
- ASB9 (ankyrin repeat and SOCS box containing 9): enables, IDA (has input CKB; part of proteasome-mediated ubiquitin-dependent protein catabolic process) PMID:25654263; IDA (has input CKB; part of proteasome-mediated ubiquitin-dependent protein catabolic process) PMID:33268465; IEA
- AXIN1 (axin 1): enables, IMP (has input RNF111; has input SMAD7; part of positive regulation of transforming growth factor beta receptor signaling pathway) PMID:16601693; IEA
- BTRC (beta-transducin repeat containing E3 ubiquitin protein ligase): enables, IDA (part of non-canonical NF-kappaB signal transduction; occurs in cytoplasm; has input NFKBIA; directly negatively regulates protein sequestering activity) PMID:10066435; IDA (has input NFKB1; part of ubiquitin-dependent protein catabolic process) PMID:11158290; IDA (occurs in SCF ubiquitin ligase complex; part of protein polyubiquitination) PMID:12820959; IDA (has input GLI3; part of negative regulation of smoothened signaling pathway; part of protein processing) PMID:16705181; 7 more
- CCNF (cyclin F): enables, IDA (part of SCF-dependent proteasomal ubiquitin-dependent protein catabolic process) PMID:20596027; IDA (part of SCF-dependent proteasomal ubiquitin-dependent protein catabolic process; has input CCP110) PMID:20596027; IDA (part of SCF-dependent proteasomal ubiquitin-dependent protein catabolic process; occurs in nucleus) PMID:20596027
- CDC20 (cell division cycle 20): enables, IDA (has input USP22) PMID:27030811; IDA (has input FBXO31; part of anaphase-promoting complex-dependent catabolic process; part of anaphase-promoting complex) PMID:29343641
- CDK5RAP3 (CDK5 regulatory subunit associated protein 3): enables, IDA PMID:36121123; IDA (has input CYB5R3; part of positive regulation of reticulophagy; part of positive regulation of protein catabolic process) PMID:36543799; IDA (has input RPL26; part of rescue of stalled cytosolic ribosome) PMID:37595036; IDA (has input RPL26; part of ribosome disassembly) PMID:38383785; 2 more
- CRBN (cereblon): enables, IDA PMID:20223979; IBA
- DCAF1 (DDB1 and CUL4 associated factor 1): enables, IDA (part of positive regulation of protein catabolic process; directly positively regulates cullin family protein binding) PMID:23063525; IDA (has input CCP110; part of proteasome-mediated ubiquitin-dependent protein catabolic process; occurs in centrosome) PMID:28242748; IDA (has input CCP110; part of proteasome-mediated ubiquitin-dependent protein catabolic process; occurs in centrosome) PMID:34259627
- DCAF12 (DDB1 and CUL4 associated factor 12): enables, IDA PMID:29779948; IDA PMID:31267705; IDA (part of T cell activation; part of ubiquitin-dependent protein catabolic process via the C-end degron rule pathway; occurs in cytoplasm; has input RBX1; has input MOV10) PMID:34065512; IDA (part of ubiquitin-dependent protein catabolic process via the C-end degron rule pathway; occurs in spermatocyte; occurs in cytosol; has input MOV10) PMID:34065512
- DCAF13 (DDB1 and CUL4 associated factor 13): enables, IDA PMID:30111536; IDA PMID:31492966; IEA
- DET1 (DET1 partner of COP1 E3 ubiquitin ligase): enables, IPI with DDB1, COP1 PMID:14739464; IBA
- ERCC8 (ERCC excision repair 8, CSA ubiquitin ligase complex subunit): enables, IDA PMID:12732143; IDA (has input POLR2A; part of transcription-coupled nucleotide-excision repair) PMID:32142649; IDA (has input POLR2A; part of transcription-coupled nucleotide-excision repair) PMID:34526721; IDA (has input POLR2A; part of transcription-coupled nucleotide-excision repair) PMID:38316879; 1 more
- FBXL19 (F-box and leucine rich repeat protein 19): enables, IDA (part of proteasome-mediated ubiquitin-dependent protein catabolic process; occurs in cytoplasm; has input IL1R1) PMID:22660580; IDA (part of proteasome-mediated ubiquitin-dependent protein catabolic process; occurs in cytoplasm; has input RAC1) PMID:23512198; IBA
- FBXL2 (F-box and leucine rich repeat protein 2): enables, IDA (has input NLRP3; part of SCF-dependent proteasomal ubiquitin-dependent protein catabolic process; part of negative regulation of NLRP3 inflammasome complex assembly) PMID:26037928; IBA; IEA
- FBXL4 (F-box and leucine rich repeat protein 4): enables, IDA (part of negative regulation of mitophagy; has input BNIP3L) PMID:38992176
- FBXO11 (F-box protein 11): enables, IDA (has input SNAI1; part of proteasome-mediated ubiquitin-dependent protein catabolic process; part of negative regulation of epithelial to mesenchymal transition) PMID:25827072; IBA
- FBXO24 (F-box protein 24): enables, IDA (part of SCF-dependent proteasomal ubiquitin-dependent protein catabolic process) PMID:25582197; IDA (part of SCF-dependent proteasomal ubiquitin-dependent protein catabolic process; has input NME1) PMID:25582197; IDA (part of SCF-dependent proteasomal ubiquitin-dependent protein catabolic process; occurs in cytoplasm; has input ULK1) PMID:39384743
- FBXO28 (F-box protein 28): enables, IDA (part of proteasome-mediated ubiquitin-dependent protein catabolic process; occurs in cytoplasm) PMID:27754753
- FBXO3 (F-box protein 3): enables, IDA (part of SCF-dependent proteasomal ubiquitin-dependent protein catabolic process; has input GTF2H1) PMID:24403578; IDA (has input FBXL2; part of response to lipopolysaccharide; part of SCF-dependent proteasomal ubiquitin-dependent protein catabolic process) PMID:26037928; IEA
- FBXO31 (F-box protein 31): enables, IDA (has input CCND1; part of proteasome-mediated ubiquitin-dependent protein catabolic process; part of mitotic G1 DNA damage checkpoint signaling) PMID:19412162; IDA (has input PARD6A; part of SCF-dependent proteasomal ubiquitin-dependent protein catabolic process) PMID:23469015; IDA (has input CDT1; part of proteasome-mediated ubiquitin-dependent protein catabolic process; happens during mitotic G2 phase) PMID:24828503; IDA (has input MAP2K6; part of SCF-dependent proteasomal ubiquitin-dependent protein catabolic process; part of DNA damage response) PMID:24936062; 8 more
- FBXO32 (F-box protein 32): enables, IDA (part of negative regulation of SCF-dependent proteasomal ubiquitin-dependent catabolic process; has input CCND1; has input RBX1) PMID:40307251
- FBXO38 (F-box protein 38): enables, IDA (has input PDCD1; part of positive regulation of T cell activation; part of positive regulation of T cell mediated immune response to tumor cell) PMID:30487606; IBA
- FBXO39 (F-box protein 39): enables, ISS (part of SCF-dependent proteasomal ubiquitin-dependent protein catabolic process; has input KDM5A)
- FBXO4 (F-box protein 4): enables, IDA (has input FXR1; part of protein K48-linked ubiquitination; part of ubiquitin-dependent protein catabolic process) PMID:29142209; IEA
- FBXO42 (F-box protein 42): enables, IDA (part of SCF-dependent proteasomal ubiquitin-dependent protein catabolic process) PMID:36129980; IBA
- FBXO44 (F-box protein 44): enables, IDA PMID:25970626; IDA (part of proteasome-mediated ubiquitin-dependent protein catabolic process; has input RGS2) PMID:25970626
- FBXO45 (F-box protein 45): enables, IDA (part of protein ubiquitination; occurs in cytoplasm; has input NMNAT2; directly positively regulates ubiquitin protein ligase activity) PMID:29997255; IBA; IEA
- FBXO46 (F-box protein 46): enables, IDA (has input FBXO31; part of SCF-dependent proteasomal ubiquitin-dependent protein catabolic process) PMID:30171069
- FBXO7 (F-box protein 7): enables, IDA PMID:15145941; IDA (part of proteasome-mediated ubiquitin-dependent protein catabolic process; part of protein K48-linked ubiquitination; occurs in nucleus; has input SIRT7) PMID:36646384
- FBXO9 (F-box protein 9): enables, IDA (part of proteasome-mediated ubiquitin-dependent protein catabolic process; part of protein K48-linked ubiquitination; has input CARM1) PMID:34480022; IBA
- FBXW11 (F-box and WD repeat domain containing 11): enables, IDA PMID:10321728; IDA (part of positive regulation of canonical NF-kappaB signal transduction; part of proteasome-mediated ubiquitin-dependent protein catabolic process; has input NFKBIA) PMID:10644755; IDA (has input DEPTOR; part of SCF-dependent proteasomal ubiquitin-dependent protein catabolic process) PMID:22017875; IDA (has input DEPTOR; part of SCF-dependent proteasomal ubiquitin-dependent protein catabolic process) PMID:22017876; 2 more
- FBXW7 (F-box and WD repeat domain containing 7): enables, IDA (has input MYC) PMID:15150404; IDA PMID:15150404; IDA (has input MLST8; part of SCF-dependent proteasomal ubiquitin-dependent protein catabolic process; part of negative regulation of TORC1 signaling) PMID:34741373; IBA
- FBXW8 (F-box and WD repeat domain containing 8): enables, IDA (has input CCND1; part of proteasome-mediated ubiquitin-dependent protein catabolic process) PMID:17205132; IDA (has input IRS1; part of cellular response to insulin stimulus; part of ubiquitin-dependent protein catabolic process) PMID:18498745; IDA PMID:24362026; IEA
- FEM1A (fem-1 homolog A): enables, IDA PMID:29779948; IDA PMID:33398168; IDA PMID:33398170; IBA; 1 more
- FEM1B (fem-1 homolog B): enables, IDA PMID:24076122; IDA PMID:29779948; IDA PMID:33398168; IDA PMID:33398170; 2 more
- FEM1C (fem-1 homolog C): enables, IDA PMID:26138980; IDA PMID:29775578; IDA PMID:29779948; IDA PMID:33398170; 2 more
- FZR1 (fizzy and cell division cycle 20 related 1): enables, IDA (part of anaphase-promoting complex-dependent catabolic process; happens during mitotic G1 phase; has input TK1) PMID:14701726
- HERPUD1 (homocysteine inducible ER protein with ubiquitin like domain 1): enables, IEA
- Homo sapiens (human) novel transcript, sense intronic to HMGA2: enables, IDA (part of positive regulation of proteasomal ubiquitin-dependent protein catabolic process; part of negative regulation of ferroptosis; occurs in cytosol; has input TP53; has input MDM2) PMID:39307047
- KBTBD2 (kelch repeat and BTB domain containing 2): enables, IDA (part of protein K48-linked ubiquitination; part of regulation of cellular response to insulin stimulus; occurs in adipocyte; occurs in cytoplasm; has input PIK3R1) PMID:27708159; IBA
- KCTD10 (potassium channel tetramerization domain containing 10): enables, IDA (part of proteasome-mediated ubiquitin-dependent protein catabolic process; part of positive regulation of ferroptosis; occurs in cytoplasm; has input SLC7A11; directly positively regulates ubiquitin protein ligase activity) PMID:30404837; IDA (occurs in cytoplasm; directly positively regulates ubiquitin protein ligase activity) PMID:30404837; IDA (occurs in cytoplasm; has input CEP97; directly positively regulates ubiquitin protein ligase activity) PMID:30404837; IEA
- KCTD13 (potassium channel tetramerization domain containing 13): enables, IDA (has input RHOA; part of proteasome-mediated ubiquitin-dependent protein catabolic process) PMID:19782033; IEA
- KCTD17 (potassium channel tetramerization domain containing 17): enables, IDA (has input TCHP; has input CUL3) PMID:25270598
- KEAP1 (kelch like ECH associated protein 1): enables, IDA (directly positively regulates ubiquitin protein ligase activity) PMID:15572695; IDA PMID:15572695; IDA (part of ubiquitin-dependent protein catabolic process; has input NFE2L2) PMID:15572695; IDA (part of proteasome-mediated ubiquitin-dependent protein catabolic process; occurs in cytoplasm; has input NFE2L2; directly positively regulates ubiquitin protein ligase activity) PMID:15601839; 1 more
- KIF12 (kinesin family member 12): enables, IMP PMID:39920308
- KLHDC1 (kelch domain containing 1): enables, IDA PMID:32200094; IEA
- KLHDC10 (kelch domain containing 10): enables, IDA PMID:29779948; IDA PMID:33909987
- KLHDC2 (kelch domain containing 2): enables, IDA PMID:26138980; IDA PMID:29775578; IDA PMID:29779948; IDA PMID:30526872; 1 more
- KLHDC3 (kelch domain containing 3): enables, IDA PMID:26138980; IDA PMID:29779948
- KLHL15 (kelch like family member 15): enables, IDA (has input RBBP8; causally upstream of ubiquitin-dependent protein catabolic process; part of protein ubiquitination) PMID:27561354; IDA (has input RBBP8; causally upstream of ubiquitin-dependent protein catabolic process; part of protein ubiquitination) PMID:35219381; IBA
- KLHL2 (kelch like family member 2): enables, IDA (has input WNK4; part of ubiquitin-dependent protein catabolic process) PMID:23838290; IBA; IEA
- KLHL22 (kelch like family member 22): enables, IDA (part of proteasome-mediated ubiquitin-dependent protein catabolic process; part of cellular response to amino acid stimulus; part of positive regulation of TORC1 signaling; occurs in lysosome; has input DEPDC5) PMID:29769719; IDA (has input PDCD1; part of proteasome-mediated ubiquitin-dependent protein catabolic process; part of positive regulation of T cell mediated immune response to tumor cell; part of positive regulation of T cell activation) PMID:33109719; IDA (part of ubiquitin-dependent protein catabolic process; part of negative regulation of type I interferon production; occurs in cytoplasm; has input IRF7) PMID:36394357; IBA
- KLHL25 (kelch like family member 25): enables, IDA (has input EIF4EBP1) PMID:22578813; IDA (has input ACLY) PMID:27664236; IDA (part of ubiquitin-dependent protein catabolic process; part of positive regulation of CD4-positive, CD25-positive, alpha-beta regulatory T cell differentiation; part of positive regulation of fatty acid oxidation; has input ACLY) PMID:34491895; IBA; 1 more
- KLHL3 (kelch like family member 3): enables, IDA (has input WNK4; part of ubiquitin-dependent protein catabolic process) PMID:23387299; IDA (has input WNK4; part of ubiquitin-dependent protein catabolic process) PMID:23453970; IDA (has input WNK4; part of ubiquitin-dependent protein catabolic process) PMID:23576762; IDA (has input WNK3; part of ubiquitin-dependent protein catabolic process) PMID:35179207; 2 more
- KLHL6 (kelch like family member 6): enables, IDA (part of proteasome-mediated ubiquitin-dependent protein catabolic process; has input RBX1; has input RC3H2; directly positively regulates ubiquitin protein ligase activity) PMID:29695787; IBA
- LRRC58 (leucine rich repeat containing 58): enables, IDA (has input CDO1; part of proteasome-mediated ubiquitin-dependent protein catabolic process; part of regulation of taurine biosynthetic process) PMID:40963025
- LZTR1 (leucine zipper like post translational regulator 1): enables, IDA (part of proteasome-mediated ubiquitin-dependent protein catabolic process; has input HRAS; directly positively regulates ubiquitin protein ligase activity) PMID:30442766; IBA
- PAQR3 (progestin and adipoQ receptor family member 3): enables, ISS; IEA
- PCMTD1 (protein-L-isoaspartate (D-aspartate) O-methyltransferase domain containing 1): enables, IDA PMID:35486881
- PDCD6 (programmed cell death 6): enables, IMP PMID:27716508
- PEF1 (penta-EF-hand domain containing 1): enables, IMP PMID:27716508
- PRAME (PRAME nuclear receptor transcriptional regulator): enables, IDA PMID:21822215; IDA PMID:26138980; IBA
- PRAMEF6 (PRAME family member 6): enables, IDA PMID:26138980; IBA
- PRAMEF9 (PRAME family member 9): enables, IDA PMID:26138980
- RAB40A (RAB40A, member RAS oncogene family): enables, IMP (has input RHOU) PMID:26598620; IBA
- RAB40B (RAB40B, member RAS oncogene family): enables, IMP (has input LIMA1) PMID:33999101; IMP (has input RAP2A) PMID:35293963; IBA
- RAB40C (RAB40C, member RAS oncogene family): enables, IMP (has input ANKRD28) PMID:35512830; IBA
- RHOBTB2 (Rho related BTB domain containing 2): enables, IDA PMID:27941885
- SEL1L (SEL1L adaptor subunit of SYVN1 ubiquitin ligase): enables, IPI with OS9, SYVN1, ERLEC1 PMID:18264092
- SH3BGRL (SH3 domain binding glutamate rich protein like): enables, IMP (part of proteasome-mediated ubiquitin-dependent protein catabolic process) PMID:34331014; IBA
- SKP1 (S-phase kinase associated protein 1): enables, IDA (occurs in SCF ubiquitin ligase complex; part of protein polyubiquitination) PMID:12820959
- SKP2 (S-phase kinase associated protein 2): enables, IDA (has input NBN; part of protein K63-linked ubiquitination; part of positive regulation of double-strand break repair via homologous recombination) PMID:22464731; IBA; IEA
- SMAD6 (SMAD family member 6): enables, IDA (part of proteasome-mediated ubiquitin-dependent protein catabolic process; part of negative regulation of osteoblast differentiation; has input RUNX2; has input SMURF1) PMID:16299379; IDA (part of proteasome-mediated ubiquitin-dependent protein catabolic process; occurs in nucleus; has input TBX6; has input SMURF1; directly positively regulates ubiquitin protein ligase activity) PMID:19561075; IDA (part of negative regulation of MyD88-dependent toll-like receptor signaling pathway; part of proteasome-mediated ubiquitin-dependent protein catabolic process; occurs in cytoplasm; has input MYD88; has input SMURF1) PMID:21897371; IEA
- SMAD7 (SMAD family member 7): enables, IDA (has input TGFBR1; has input SMURF1; part of negative regulation of transforming growth factor beta receptor signaling pathway) PMID:11278251; IEA
- SOCS2 (suppressor of cytokine signaling 2): enables, IDA (has input EPOR; part of proteasome-mediated ubiquitin-dependent protein catabolic process; part of negative regulation of signal transduction) PMID:11781573; IDA (has input GHR; part of negative regulation of growth hormone receptor signaling pathway; part of proteasome-mediated ubiquitin-dependent protein catabolic process) PMID:21980433; IDA (has input GHR; part of proteasome-mediated ubiquitin-dependent protein catabolic process; part of negative regulation of growth hormone receptor signaling pathway) PMID:25505247; IDA (has input GHR; part of proteasome-mediated ubiquitin-dependent protein catabolic process; part of negative regulation of growth hormone receptor signaling pathway) PMID:34857742
- SOCS7 (suppressor of cytokine signaling 7): enables, ISS
- SPSB1 (splA/ryanodine receptor domain and SOCS box containing 1): enables, IPI with NOS2, ELOC PMID:21199876; IPI with NOS2, CUL5 PMID:21199876; IBA; IEA
- SPSB2 (splA/ryanodine receptor domain and SOCS box containing 2): enables, IPI with NOS2, ELOC PMID:21199876; IPI with NOS2, CUL5 PMID:21199876; IBA; IEA
- SPSB3 (splA/ryanodine receptor domain and SOCS box containing 3): enables, IDA (has input SNAI1; part of proteasome-mediated ubiquitin-dependent protein catabolic process) PMID:29059170; IDA (has input CGAS; part of negative regulation of cGAS/STING signaling pathway; part of proteasome-mediated ubiquitin-dependent protein catabolic process; occurs in nucleus) PMID:38418882; IBA; IEA
- SPSB4 (splA/ryanodine receptor domain and SOCS box containing 4): enables, IPI with NOS2, ELOC PMID:21199876; IPI with NOS2, CUL5 PMID:21199876; IBA; IEA
- TNFAIP1 (TNF alpha induced protein 1): enables, IDA (has input RHOA; part of proteasome-mediated ubiquitin-dependent protein catabolic process) PMID:19782033; IEA
- TRIM55 (tripartite motif containing 55): enables, IDA (part of positive regulation of non-canonical NF-kappaB signal transduction; occurs in cytoplasm; has input TRIM21; has input VCP) PMID:37816088
- TRPC4AP (transient receptor potential cation channel subfamily C member 4 associated protein): enables, IDA PMID:29779948
- UBR4 (ubiquitin protein ligase E3 component n-recognin 4): enables, IDA (part of protein quality control for misfolded or incompletely synthesized proteins; part of proteasome-mediated ubiquitin-dependent protein catabolic process; has input STAT2) PMID:23555265
- VHL (von Hippel-Lindau tumor suppressor): enables, IDA (has input HIF1A) PMID:24899725; IDA (has input RPTOR; part of proteasome-mediated ubiquitin-dependent protein catabolic process; part of negative regulation of TORC1 signaling) PMID:34290272; IBA
- WDR77 (WD repeat domain 77): enables, IEA
- ZNRD2 (zinc ribbon domain containing 2): enables, IDA (has input HERC2; has input CCT4) PMID:37480851
- ZSWIM8 (zinc finger SWIM-type containing 8): enables, IDA PMID:33184234; IDA PMID:33184237

Genes annotated directly: enables, IBA (73):
KLHL35, KLHL7, KLHL18, PRAMEF22, PRAMEF14, KLHL21, PRAMEF13, FBXO48, PRAMEF12, FBXO10, PRAMEF4, PRAMEF11, RAB40AL, FBXL17, KLHL20, KLHL28, PRAMEF19, ASB15, KLHL11, IVNS1ABP, KBTBD7, KLHL4, PRAMEF10, KLHL41, KLHL5,
FBXO22, PRAMEF8, KBTBD3, KLHL12, PRAMEF2, FBXW4, PRAMEF5, KLHL29, PRAMEF17, PRAMEF26, ASB16, FBXL8, FBXL12, LRRC75A, GAN, PRAMEF27, PRAMEF20, KLHL8, KLHL1, KBTBD6, KLHL23, KLHL13, ASB1, KLHL30, FBXL21P,
CCIN, KLHL17, KLHL27, FBXL3, KLHL9, FBXL6, KLHL36, PRAMEF7, ENC1, KBTBD8, KLHL40, KLHL26, KLHL32, ASB18, PRAMEF25, KLHL10, PRAMEF33, KLHL38, PRAMEF1, KLHL24, PRAMEF15, KBTBD12, PRAMEF18

Identifier: GO:1990756
Synonyms: protein binding, bridging involved in substrate recognition for ubiquitination; ubiquitin ligase substrate adaptor
Parent terms: is a enzyme-substrate adaptor activity
